# Treponema infection

Organism: Homo sapiens
Source: Enrichr library Rare Diseases GeneRIF ARCHS4 Predictions
Set type: genes associated with a disease
Resource: https://www.ncbi.nlm.nih.gov/gene/about-generif

Genes (200):
NFKB2, PTPRE, APOBR, HCLS1, IRF5, TNFRSF1B, SLC11A1, NCF1C, IRF1, IL1RN, HELZ2, BCL3, PARP12, MAN2B1, STK40, PPP1R18, NFAM1, AP5B1, LIPN, CLEC4E, ARRB2, TYROBP, ADORA2A, ARAP1, DDX60L,
SOCS3, SLC2A6, OAS2, GPSM3, FCGR2C, CCR1, SIGLEC1, OGFR, CYTH1, EMILIN2, NPL, CD163, ITGAX, ZC3H12A, IRF7, NCF2, NFKB1, RNF19B, NFKBIE, FMNL1, MYO1F, LAPTM5, IL10RA, ADGRE5, SPHK1,
PILRA, EHD1, ALOX5, CASP4, HLA-B, CD300LB, LITAF, FCGRT, PTGS2, FPR2, LCP2, CD68, GMIP, ARHGAP30, TMEM127, NAMPT, AQP9, CD53, LY96, RASSF5, TNFAIP2, NOD2, SLAMF7, PLEK, ADGRE2,
PTAFR, LCP1, PLAUR, CD4, ARHGAP27, TAP1, IL6R, ACSL1, SIGLEC9, LRRC25, CD274, PLEKHO1, TICAM1, CD14, OASL, MYO9B, FCER1G, LILRB1, EFHD2, MX2, GBP2, SLC15A3, NINJ1, TLR2, IFNGR2,
CCRL2, CCR5, ADAM8, HCAR2, CYTH4, GPR132, RELB, TRIM25, CXCL3, TNF, MYD88, IFIT2, ELL, OSCAR, MSC, SIRPA, PSAP, THEMIS2, TYMP, MGAT1, AOAH, LILRB4, LILRB3, ICAM1, STAT6,
C5AR1, PARP14, CD86, MMP19, TNFRSF14, IER3, PLEKHO2, SPI1, MPEG1, MOB3C, STX11, TLR8, NADK, TCIRG1, HLA-E, TREML4, RHOG, IRAK2, CTSZ, TNIP1, CLEC7A, TRAF1, SBNO2, CYBA, CTSS,
PIK3AP1, RNF149, IFIT3, ADA2, SQOR, GRN, CASP5, SRC, PFKFB3, SLC43A2, TOM1, DHX58, PRKCD, CEBPB, SECTM1, IFI30, NCF1B, PIK3R5, ELF4, SMAP2, LILRB2, GRAMD1A, UNC93B1, NCF1, CD40,
TBXAS1, WAS, HLA-A, VASP, IL17RA, SOD2, VAV1, IGSF6, METRNL, AMPD3, BACH1, GPR84, CYBB, TLR4, HCK, LYN, LGALS9, EVI2B, C3AR1, LACTB, FGR, LILRA6, CHST15, IL1B, CSF2RB
